Organism: Danio rerio
Source: Alliance of Genome Resources disease annotations
Evidence codes: IEA electronic annotation

Associated genes (2):
- pecam1a (platelet and endothelial cell adhesion molecule 1a): marker via orthology, IEA based on PECAM1 (Hsa)
- pecam1b (platelet and endothelial cell adhesion molecule 1b): marker via orthology, IEA based on PECAM1 (Hsa)

Disease: babesiosis
A parasitic protozoa infectious disease that has symptom mild fevers and has symptom anemia described as malaria-like symptoms caused by a protozoan of genus Babesia, which reproduce in red blood cells and cause hemolytic anemia. They are transmitted by Ixodid ticks or by blood transfusion. Babesiosis is a zoonotic disease.
Identifier: DOID:9643
Synonyms: Babesia Parasite Infection; babesia parasite infections; Babesiases; Babesiasis; Babesioses; Human Babesioses
Parent terms: is a Tick-Borne Diseases; is a Protozoan Infections, Animal
